Organism: Homo sapiens
Source: miEAA, miRWalk GO mature

microRNAs (27):
- hsa-miR-7-5p
- hsa-let-7e-5p
- hsa-miR-98-5p
- hsa-miR-484
- hsa-miR-92a-3p
- hsa-miR-199a-5p
- hsa-miR-361-5p
- hsa-miR-769-3p
- hsa-miR-124-3p
- hsa-miR-30d-5p
- hsa-miR-628-5p
- hsa-miR-25-3p
- hsa-miR-217-5p
- hsa-miR-93-5p
- hsa-miR-26a-5p
- hsa-miR-193b-3p
- hsa-miR-335-5p
- hsa-miR-101-3p
- hsa-let-7a-5p
- hsa-miR-92b-3p
- hsa-miR-877-5p
- hsa-miR-138-5p
- hsa-miR-96-5p
- hsa-miR-320a-3p
- hsa-miR-214-3p
- hsa-miR-320c
- hsa-miR-26b-5p

microRNA set: GO0034244 negative regulation of transcription elongation from rna polymerase ii promoter
